regulation of stem cell proliferation (GO:0072091)
Danio rerio, FishEnrichr library GO Biological Process GeneRIF

Set type: genes linked to the term through PubMed papers that mention both

Genes (10):
ddx27, dre-mir-9-1, gsdf, id2a, isl1a, nkx2-5, nkx2.7, tbx2b, urb2, vegfaa
